GO term: intracellular anatomical structure
Species: Gallus gallus
Database: Gene Ontology annotations
Description: A component of a cell contained within (but not including) the plasma membrane. In eukaryotes it includes the nucleus and cytoplasm.
Identifier: GO:0005622
Synonyms: internal to cell; intracellular; protoplasm
Parent terms: is a cellular anatomical structure
Child terms with annotated genes: exosome (RNase complex) (13); cytoplasm (7909); inclusion body (30); proteasome core complex, beta-subunit complex (3); proteasome accessory complex (21); mismatch repair complex (8); methyltransferase complex (77); intracellular organelle (9355)
Aspect: cellular component
Further genes annotated only to more specific terms: 10818
Evidence codes: IDA direct assay; ISS sequence or structural similarity

Genes annotated directly (2):
- PALM (paralemmin): located in, IDA (part of brain) PMID:9813098
- HSPB1 (heat shock protein family B (small) member 1): located in, ISS PMID:15135047
